Eutheria
Mus musculus, miEAA, MirGeneDB node locus precursor

microRNAs (106):
mmu-mir-541 mmu-mir-28a mmu-mir-339 mmu-mir-544 mmu-mir-378a mmu-mir-758 mmu-mir-299a mmu-mir-450a-2 mmu-mir-362 mmu-mir-376b mmu-mir-1193 mmu-mir-1249 mmu-mir-346 mmu-mir-760 mmu-mir-188 mmu-mir-496a mmu-mir-532 mmu-mir-509 mmu-mir-295 mmu-mir-384 mmu-mir-652 mmu-mir-323 mmu-mir-582 mmu-mir-379 mmu-mir-485
mmu-mir-1247 mmu-mir-185 mmu-mir-491 mmu-mir-542 mmu-mir-452 mmu-mir-219b mmu-mir-653 mmu-mir-326 mmu-mir-151 mmu-mir-381 mmu-mir-1912 mmu-mir-676 mmu-mir-877 mmu-mir-328 mmu-mir-504 mmu-mir-410 mmu-mir-127 mmu-mir-501 mmu-mir-382 mmu-mir-494 mmu-mir-547 mmu-mir-574 mmu-mir-495 mmu-mir-342 mmu-mir-615
mmu-mir-1298 mmu-mir-411 mmu-mir-154 mmu-mir-744 mmu-mir-592 mmu-mir-376a mmu-mir-935 mmu-mir-450a-1 mmu-mir-136 mmu-mir-412 mmu-mir-324 mmu-mir-3059 mmu-mir-505 mmu-mir-423 mmu-mir-320 mmu-mir-670 mmu-mir-380 mmu-mir-345 mmu-mir-421 mmu-mir-3085 mmu-mir-874 mmu-mir-201 mmu-mir-450b mmu-mir-369 mmu-mir-224
mmu-mir-149 mmu-mir-493 mmu-mir-431 mmu-mir-543 mmu-mir-1197 mmu-mir-409 mmu-mir-134 mmu-mir-376c mmu-mir-486a mmu-mir-300 mmu-mir-374b mmu-mir-433 mmu-mir-105 mmu-mir-500 mmu-mir-488 mmu-mir-487b mmu-mir-672 mmu-mir-708 mmu-mir-448 mmu-mir-350 mmu-mir-296 mmu-mir-337 mmu-mir-335 mmu-mir-539 mmu-mir-1264
mmu-mir-330 mmu-mir-598 mmu-mir-361 mmu-mir-331 mmu-mir-6715 mmu-mir-377
